neuroblast proliferation
Homo sapiens, Harmonizome dataset GO Biological Process Annotations

The expansion of a neuroblast population by cell division. A neuroblast is any cell that will divide and give rise to a neuron. (Gene Ontology, GO_0007405)

Link: http://amigo.geneontology.org/amigo/term/GO:0007405
Set type: biological process
Association: gene-biological process associations from curated gene annotations
Measurement: association by literature curation

Genes (16):
- ACSL6 (acyl-CoA synthetase long chain family member 6)
- ARTN (artemin)
- ASCL1 (achaete-scute family bHLH transcription factor 1)
- DAGLA (diacylglycerol lipase alpha)
- DAGLB (diacylglycerol lipase beta)
- EML1 (EMAP like 1)
- FRS2 (fibroblast growth factor receptor substrate 2)
- FZD9 (frizzled class receptor 9)
- HHIP (hedgehog interacting protein)
- ID4 (inhibitor of DNA binding 4)
- NDE1 (nudE neurodevelopment protein 1)
- NEUROD4 (neuronal differentiation 4)
- PAFAH1B1 (platelet activating factor acetylhydrolase 1b regulatory subunit 1)
- PLXNB2 (plexin B2)
- RACGAP1 (Rac GTPase activating protein 1)
- SHH (sonic hedgehog signaling molecule)
